Organism: Homo sapiens
Source: Harmonizome
Sets of genes/proteins extracted from pathway figures in research publications using optical character recognition, updated for 2024

CCNB1, CDK1, FADD, FAS (PMC3004266__F10; Active Cdk1/cyclin B1 complex on the extrinsic death pathway (Pathway Figure Optical Character Recognition, ))
ICAM1, SP1, TRAF1 (PMC3119514__F6; RNA polymerase II transcription complex (Pathway Figure Optical Character Recognition, ))
EGFR, HBEGF, IGF1R, LPA (PMC2727866__F1; EGFR-dependent MAPK activation (Pathway Figure Optical Character Recognition, ))
MYC, SHH, SMO, SUFU (PMC2659383__F3; SHH signaling pathway components that have been employed in the production of genetically engineered mouse models (Pathway Figure Optical Character Recognition, ))
ASNS, ATF4, EIF2A, SLC1A4 (PMC2892366__F10; A model for the function of GCN2, ATF4, ASNS and Asn in conferring tumour cell protection from microenvironment stress (Pathway Figure Optical Character Recognition, ))
CDH1, LATS1, LATS2, MST1 (PMC3141988__F6; An E-cadherin-mediated Hippo signaling pathway (Pathway Figure Optical Character Recognition, ))
ADAM10, MAML1, NOTCH1 (PMC2814179__F1; Therapeutic targeting of NOTCH1 signaling in T-ALL (Pathway Figure Optical Character Recognition, ))
FADD, IRAK1, MYD88, TLR4 (PMC3173057__F11; Schematic view of the proposed HSP60-TLR4 signaling in response to myocardial ischemia (Pathway Figure Optical Character Recognition, ))
PTCH1, SHH, SMO, SUFU (PMC2721821__F6; Graphical representation of the Hh signaling pathway in its activated state and possible sites of HPI action (Pathway Figure Optical Character Recognition, ))
EGF, EGFR, GRB2, PTEN, TGFA (PMC2762943__F1; Epidermal growth factor receptor (EGFR) pathway (Pathway Figure Optical Character Recognition, ))
BCR, C3, CD28, CD4, CD40 (PMC2846071__F1; Prevention trumps treatment of antibody-mediated transplant rejection (Pathway Figure Optical Character Recognition, ))
AR, EGFR, STAT3 (PMC2795439__F1; Androgen-receptor signalling in normal prostate and PCa (Pathway Figure Optical Character Recognition, ))
BAD, BAX, TRAF2 (PMC2699361__F1; The ER-mitochondria apoptotic signalling pathway operating in cells devoid of mitochondrial BAK and BAX, and of ER-located BAX (Pathway Figure Optical Character Recognition, ))
CDX2, LATS1, LATS2, TEAD4 (PMC2846056__F3; Making the blastocyst: lessons from the mouse (Pathway Figure Optical Character Recognition, ))
CTNNB1, LRP5, LRP6, ROR2, RYK, SRC (PMC2981611__F1; Wnt Signaling and Mammary Stem Cells (Pathway Figure Optical Character Recognition, ))
APC, CD4, CR1, LTA, NOD1, NOD2 (PMC3142627__F1; Procession to Pediatric Bacteremia and Sepsis: A Series of Covert Operations and Failures in Diplomacy (Pathway Figure Optical Character Recognition, ))
BAX, BID, CD4, CXCR4, FADD, FAS (PMC3185763__F1; Extrinsic (death receptor-mediated) and intrinsic (mitochondria-mediated) pathways that lead to apoptosis of HIV infected helper T cells (Pathway Figure Optical Character Recognition, ))
CX3CL1, IGF1, TPR (PMC2720031__F1; GR signal transduction pathway (Pathway Figure Optical Character Recognition, ))
GRB2, IRS1, MTOR, TSC1, TSC2 (PMC2721475__F1; Downstream targets of IGF-1R (Pathway Figure Optical Character Recognition, ))
ATM, ATR, IL6 (PMC3118351__F10; Pathways by which BrdU impairs epithelial repair and induces persistent inflammation in the chronic NA injury model (Pathway Figure Optical Character Recognition, ))
CTNNB1, DVL2, LRP5, LRP6, SRC, WNT3A (PMC2787458__F9; Wnt3a stimulates Src docking to, activation by, and phosphorylation of Dvl2 (Pathway Figure Optical Character Recognition, ))
MTOR, TSC2, VEGFC (PMC2751538__F7; Proposed VEGF-C/D cell signaling pathway to transduce LAM cell proliferation (Pathway Figure Optical Character Recognition, ))
ADAM17, CXCL8, DUOX1, EGFR, SRC, TGFA (PMC2719424__F8; DUOX1 involvement in TLR-mediated IL-8 production in response to bacterial stimuli (Pathway Figure Optical Character Recognition, ))
CDC45, CDC6, CDO1, FAR1 (PMC2712453__F3; S-phase signaling pathways inferred with different heuristics (Pathway Figure Optical Character Recognition, ))
CTNNB1, GSK3A, LRP5, LRP6, MITF, MYC (PMC2783518__F1; Wnt signaling and senescence: a tug of war in early neoplasia? (Pathway Figure Optical Character Recognition, ))
MAPK14, RAF1, TFAM (PMC2907713__F5; Identification of transcriptional networks responding to pyrroloquinoline quinone dietary supplementation and their influence on thioredoxin expression, and the JAK/STAT and MAPK pathways (Pathway Figure Optical Character Recognition, ))
COMT, CYP1B1, HSD17B1, HSD3B1 (PMC2981456__F1; The estrogen biosynthesis pathway (Pathway Figure Optical Character Recognition, ))
CD44, EGR1, PLG, SMAD4 (PMC2841319__F1; Pathogenesis of kidney disease in systemic lupus erythematosus (Pathway Figure Optical Character Recognition, ))
SDC1, SDC2, SDC3, TRA2A (PMC317132__F1; Model of somatic sex determination in C (Pathway Figure Optical Character Recognition, ))
AGO1, AGO2, AGO3, AGO4, HNRNPA1 (PMC3096054__F1; miRNA biogenesis pathways and regulatory networks (Pathway Figure Optical Character Recognition, ))

Collection: PFOCR Pathway Figure Associations 2024
